microRNA set: EU599041
Species: Mus musculus
Database: miEAA, miRTarBase mature

microRNAs (2):
- mmu-miR-425-5p
- mmu-miR-489-3p
